GO term: [acyl-carrier-protein] S-acetyltransferase activity
Species: Caenorhabditis elegans
Database: Gene Ontology annotations
Description: Catalysis of the reaction: acetyl-CoA + [acyl-carrier protein] = CoA + acetyl-[acyl-carrier protein].
Identifier: GO:0004313
Synonyms: [acyl-carrier protein] S-acetyltransferase activity; ACP S-acetyltransferase activity
Parent terms: is a S-acetyltransferase activity
Aspect: molecular function
Evidence codes: IEA electronic annotation

Genes annotated directly (1):
- fasn-1 (Fatty acid synthase): enables, IEA
